Organism: Homo sapiens
Source: Harmonizome
curated annotations of genes with molecular functions

lactose binding: LGALS12, LGALS16
  Interacting selectively and non-covalently with lactose, a disaccharide of glucose and galactose, the carbohydrate of milk. (Gene Ontology, GO_0030395)
nociceptin receptor activity: OPRL1
  Combining with the peptide nociceptin, and transmitting the signal across the membrane by activating an associated G-protein. (Gene Ontology, GO_0001626)
ceramide glucosyltransferase activity: UGCG
  Catalysis of the reaction: UDP-glucose + N-acylsphingosine = UDP + D-glucosyl-N-acylsphingosine. (Gene Ontology, GO_0008120)
(3R)-hydroxyacyl-[acyl-carrier-protein] dehydratase activity: HTD2
  Catalysis of the reaction: a (3R)-3-hydroxyacyl-[acyl-carrier protein] = H2O + a trans-delta2-enoyl-acyl-[acyl-carrier protein]. (Gene Ontology, GO_0019171)
glutathione-dependent sulfide quinone oxidoreductase activity: SQOR
mannosyl-glycoprotein endo-beta-N-acetylglucosaminidase activity: ENGASE
  Catalysis of the endohydrolysis of the N,N'-diacetylchitobiosyl unit in high-mannose glycopeptides and glycoproteins containing the -[Man(GlcNAc)2]Asn-structure. One N-acetyl-D-glucosamine residue remains attached to the protein; the rest of the oligosaccharide is released intact. (Gene Ontology, GO_0033925)
L-methionine-(S)-S-oxide reductase activity: MSRA
argininosuccinate lyase activity: ADSL
  Catalysis of the reaction: N-(L-arginino)succinate = fumarate + L-arginine. (Gene Ontology, GO_0004056)
palmitoyl-CoA 9-desaturase activity: SCD
carboxylesterase activity: ALDH2, CES1, TNFAIP6
interleukin-23 binding: IL12RB1, IL23R
  Interacting selectively and non-covalently with interleukin-23. (Gene Ontology, GO_0042019)
2,4-dienoyl-CoA reductase (NADPH) activity: DECR1, DECR2, PECR
  Catalysis of the reaction: trans-2,3-didehydroacyl-CoA + NADP+ = trans,trans-2,3,4,5-tetradehydroacyl-CoA + NADPH + H+. (Gene Ontology, GO_0008670)
ferric-chelate reductase (NADPH) activity: STEAP2, STEAP3, STEAP4
  Catalysis of the reaction: 2 Fe3+ + NADPH = 2 Fe2+ + H+ + NADP+ . (Gene Ontology, GO_0052851)
kynureninase activity: KYNU
  Catalysis of the reaction: L-kynurenine + H2O = anthranilate + L-alanine. (Gene Ontology, GO_0030429)
lanosterol synthase activity: LSS
  Catalysis of the reaction: (S)-2,3-epoxysqualene = lanosterol. This is a cyclization reaction that forms the sterol nucleus. (Gene Ontology, GO_0000250)
GDP-L-fucose synthase activity: GFUS
  Catalysis of the reaction: GDP-L-fucose + NAD+ = GDP-4-dehydro-6-deoxy-D-mannose + NADH + H+. (Gene Ontology, GO_0050577)
mitochondrial large ribosomal subunit binding: MALSU1, NDUFAB1
amino acid kinase activity: ALDH18A1, HYKK
  Catalysis of the transfer of a phosphate group, usually from ATP, to an amino acid substrate. (Gene Ontology, GO_0019202)
1-alkylglycerophosphocholine O-acetyltransferase activity: LPCAT1, LPCAT2, MBOAT2
  Catalysis of the reaction: 1-alkyl-sn-glycero-3-phosphocholine + acetyl-CoA = 1-alkyl-2-acetyl-sn-glycero-3-phosphocholine + CoA. (Gene Ontology, GO_0047192)
phytanate-CoA ligase activity: ACSL1, SLC27A2
  Catalysis of the reaction: ATP + CoA + phytanate = AMP + diphosphate + H(+) + phytanoyl-CoA. (Gene Ontology, GO_0050197)
tachykinin receptor activity: TACR1, TACR2, TACR3
  Combining with a tachykinin neuropeptide and transmitting the signal across the membrane by activating an associated G-protein. (Gene Ontology, GO_0004995)
asparaginase activity: ASPG, ASRGL1
  Catalysis of the reaction: L-asparagine + H2O = L-aspartate + NH3. (Gene Ontology, GO_0004067)
ribonuclease MRP activity: RPP40
  Catalysis of the site-specific cleavage of RNA by a catalytic RNA-mediated mechanism; substrates include the A3 site in the ITS1 of pre-rRNA. (Gene Ontology, GO_0000171)
ATP-dependent NAD(P)H-hydrate dehydratase activity: NAXD
  Catalysis of the reaction: (6S)-6beta-hydroxy-1,4,5,6-tetrahydronicotinamide adenine dinucleotide + ATP = ADP + 3 H(+) + NADH + phosphate. (Gene Ontology, GO_0047453)
D4 dopamine receptor binding: CLIC6
  Interacting selectively and non-covalently with a D4 dopamine receptor. (Gene Ontology, GO_0031751)
norepinephrine binding: ADRA2A, ADRB2, ADRB3, DRD4
  Interacting selectively and non-covalently with norepinephrine, (3,4-dihydroxyphenyl-2-aminoethanol), a hormone secreted by the adrenal medulla and a neurotransmitter in the sympathetic peripheral nervous system and in some tracts of the CNS. It is also the biosynthetic precursor of epinephrine. (Gene Ontology, GO_0051380)
tRNA m6t6A37 methyltransferase activity: TRMO
gamma-aminobutyric acid:proton symporter activity: SLC32A1
  Catalysis of the transfer of a solute or solutes from one side of a membrane to the other according to the reaction: gamma-aminobutyric acid(out) + H+(out) = gamma-aminobutyric acid(in) + H+(in). (Gene Ontology, GO_0015495)
7-dehydrocholesterol reductase activity: DHCR7
  Catalysis of the reaction: cholesterol + NADP+ = cholesta-5,7-dien-3-beta-ol + NADPH + H+. (Gene Ontology, GO_0047598)
uroporphyrinogen decarboxylase activity: UROD
  Catalysis of the reaction: uroporphyrinogen-III = coproporphyrinogen + 4 CO2. (Gene Ontology, GO_0004853)

Collection: GO Molecular Function Annotations 2023
